GO term: potassium ion transmembrane transport
Species: Aspergillus nidulans FGSC A4
Database: Gene Ontology annotations
Description: A process in which a potassium ion is transported from one side of a membrane to the other.
Identifier: GO:0071805
Synonyms: potassium ion membrane transport
Parent terms: is a potassium ion transport; is a monoatomic cation transmembrane transport
Child terms with annotated genes: potassium ion export across plasma membrane (1); potassium ion import across plasma membrane (3)
Aspect: biological process
Evidence codes: IBA biological aspect of ancestor; IEA electronic annotation

Genes annotated directly (3):
- ANIA_02288 (bifunctional K:H/Na:H antiporter NHX1): involved in, IBA; IEA
- ANIA_04478 (putative cation chloride cotransporter): involved in, IBA
- ANIA_10235 (uncharacterized protein): involved in, IBA; IEA

Genes annotated directly: involved in, IEA (7):
- ANIA_10982 (putative potassium/sodium P-type ATPase)
- ANIA_08029 (protein trkB)
- ANIA_10136 (putative potassium transporter)
- ANIA_05636 (protein trkA)
- ANIA_01628 (Na(+)-exporting P-type ATPase enaB)
- ANIA_06642 (Na(+)-exporting P-type ATPase enaA)
- ANIA_01290 (Kha1p)

Further genes annotated to more specific terms (1):
ANIA_07250
